Organism: Homo sapiens
Source: Harmonizome dataset GeneRIF Biological Term Annotations
Set type: biological term
Association: gene-biological term associations from literature-supported statements describing functions of genes
Measurement: association by literature curation

Genes (8):
TLE1, RBBP7, LRP6, DKK1, CCNE1, EML1, WDFY2, LRP4

Gene set: propeller
